protein-containing complex binding
Gallus gallus, Gene Ontology annotations

Binding to a macromolecular complex.

Identifier: GO:0044877
Synonyms: protein complex binding
Parent terms: is a binding
Child terms with annotated genes: complement component C1q complex binding (7); type I interferon receptor binding (11); integrin binding (78); collagen binding (40); anaphase-promoting complex binding (8); immunoglobulin binding (6); MHC protein complex binding (15); spectrin binding (17); nucleosome binding (39); G-protein beta/gamma-subunit complex binding (16); mismatch repair complex binding (9); heterotrimeric G-protein binding (5); Fc-gamma receptor I complex binding (1); AP-2 adaptor complex binding (9); AP-1 adaptor complex binding (5); AP-3 adaptor complex binding (16); mediator complex binding (2); BLOC-2 complex binding (2); T cell receptor binding (3); ribonucleoprotein complex binding (112); activin binding (8); actin filament binding (161); TAP complex binding (2); oligosaccharyltransferase complex binding (1); BBSome binding (2); GARP complex binding (1); TSC1-TSC2 complex binding (2); fibrinogen binding (4); proteasome binding (13); dynein complex binding (15); protein-lipid complex binding (14); Arp2/3 complex binding (10); IkappaB kinase complex binding (1); Sec61 translocon complex binding (1); P-TEFb complex binding (3); intraciliary transport particle A binding (2); intraciliary transport particle B binding (2); NuRD complex binding (2); mitochondrial proton-transporting ATP synthase complex binding (1); mRNA cap binding complex binding (3); BAT3 complex binding (2); beta-catenin destruction complex binding (2); TORC2 complex binding (2); proteasome regulatory particle binding (1); retromer complex binding (7); CCR4-NOT complex binding (4)
Aspect: molecular function
Further genes annotated only to more specific terms: 612
Evidence codes: IBA biological aspect of ancestor; IDA direct assay; IEA electronic annotation; ISS sequence or structural similarity

Genes annotated directly (4):
- ANP32B (acidic (leucine-rich) nuclear phosphoprotein 32 family, member B): enables, IDA PMID:9215533
- NUF2 (NUF2, NDC80 kinetochore complex component): enables, IBA
- H2B-VII: enables, ISS (has input NuA4 histone acetyltransferase complex)
- NDUFA9 (NADH:ubiquinone oxidoreductase subunit A9): enables, IBA; IEA

Genes annotated directly: enables, IEA (115):
A0A8V0YDX3 AJAP1 AMOTL2 ANKRD54 APC APPL2 ATG101 ATM BAG3 BMT2 CAPG CARMIL1 CAV1 CAV3 CBX5 CCDC146 CD36 CDC42BPB CDKN1B CEP131 CIR1 CLNK CLU CNTF CRB2
CRYAB CTBP2 DAB2IP DCLRE1B DDB1 DEPDC5 DERL3 DET1 DHX34 EPCAM EPHB1 EPHB2 FBN1 FRRS1L FZD4 GGA3 GNB1 GNB4 HCLS1 HELB HNRNPU INSR IP6K2 IST1 ITGA2
ITGB1 KCTD2 KIF3A KIF5B LCA5 LOC107051250 LRP1 LZTFL1 MB21D2 MCM9 MCRIP2 MCUR1 MED1 MLC1 MLKL MTOR MYC NCK1 NCKAP1L NDUFA4 NDUFAF2 NOD1 NRAS NSF NUMA1
OCA2 PARK2 PCNA PEX1 PEX26 PEX6 PFKP PINK1 PINX1 PRICKLE1 PTCH1 RAC1 RAD18 RAP1B RLTPR RPTOR SESN2 SF3B3 SLC25A3 SLC25A46 SLF1 STRN TBC1D5 TELO2 TFRC
TNKS1BP1 TRAF2 TSHR TSSC4 TUB ULK1 UPF1 VHL VPS33B VPS4A VPS4B WDR47 WRN XPC XRCC5
